Phenotype: antennal coeloconic sensillum ac1
Species: Drosophila melanogaster
Database: FlyBase phenotype annotations (phenotypic class, or the anatomical structure affected)
Description: Coeloconic olfactory sensillum of the antenna that is innervated by four olfactory receptor neurons (ORNs), expressing Ir92, Ir31a, Ir75d and Amt/Rh50 (Benton et al., 2009; Vulpe et al., 2021). These sensilla are present on the anterior antennal surface just ventral to the arista (Benton et al., 2009).
Identifier: FBbt:00067038
Parent terms: is a coeloconic sensillum of antennal segment 3

Genes whose perturbation gives this phenotype (2):
- Amt (Ammonium transporter): Amt<EY21789> PMID:25412082
- ham (hamlet): ham<1> (somatic clone) PMID:22197833
